# RP11-148K1.12

Organism: Homo sapiens
Source: miEAA, NPInter mature

microRNAs (4):
- hsa-miR-1298-5p
- hsa-miR-330-3p
- hsa-miR-370-3p
- hsa-miR-6893-3p
